Zona glomerulosa cell, Adrenal gland, Neuroblastoma
Homo sapiens, CellMarker 2.0

Papers: Single-nuclei transcriptomes from human adrenal gland reveal distinct cellular identities of low and high-risk neuroblastoma tumors. Nature communications 2021 (PMID 34493726)
Tissue: Adrenal gland
Condition: Neuroblastoma

Marker genes (1):
- CYP11B2 (cytochrome P450 family 11 subfamily B member 2): experiment (PMID 34493726)
